Set: Argininosuccinic aciduria
Species: Homo sapiens
Database: Enrichr library Rare Diseases AutoRIF Gene Lists
Set type: genes associated with a disease
Resource: https://amp.pharm.mssm.edu/geneshot/

Genes (30):
- MTHFR (methylenetetrahydrofolate reductase)
- CPT2 (carnitine palmitoyltransferase 2)
- FGG (fibrinogen gamma chain)
- SLC25A13 (solute carrier family 25 member 13)
- GALE (UDP-galactose-4-epimerase)
- BAD (BCL2 associated agonist of cell death)
- ARG1 (arginase 1)
- OTC (ornithine transcarbamylase)
- CIT (citron rho-interacting serine/threonine kinase)
- BTD (biotinidase)
- GYPE (glycophorin E (MNS blood group))
- ASL (argininosuccinate lyase)
- CPS1 (carbamoyl-phosphate synthase 1)
- MMUT (methylmalonyl-CoA mutase)
- MGA (MAX dimerization protein MGA)
- CYP3A5 (cytochrome P450 family 3 subfamily A member 5)
- CBLC (Cbl proto-oncogene C)
- PTER (phosphotriesterase related)
- CYP3A4 (cytochrome P450 family 3 subfamily A member 4)
- MCC (MCC regulator of Wnt signaling pathway)
- TG (thyroglobulin)
- HRC (histidine rich calcium binding protein)
- NAGS (N-acetylglutamate synthase)
- SLC25A15 (solute carrier family 25 member 15)
- HPX (hemopexin)
- ATP7A (ATPase copper transporting alpha)
- SCD (stearoyl-CoA desaturase)
- CTNS (cystinosin, lysosomal cystine transporter)
- ASS1 (argininosuccinate synthase 1)
- HMGCL (3-hydroxy-3-methylglutaryl-CoA lyase)
